Organism: Homo sapiens
Source: Enrichr library GeDiPNet 2023
Set type: genes associated with a disease
Resource: http://gedipnet.bicnirrh.res.in/

Genes (24):
- ACD (ACD shelterin complex subunit and telomerase recruitment factor)
- CSF2 (colony stimulating factor 2)
- CSF3 (colony stimulating factor 3)
- DIPK1A (divergent protein kinase domain 1A)
- DNAJC21 (DnaJ heat shock protein family (Hsp40) member C21)
- EFL1 (elongation factor like GTPase 1)
- ELANE (elastase, neutrophil expressed)
- GFI1 (growth factor independent 1 transcriptional repressor)
- HOXA11 (homeobox A11)
- IFNG (interferon gamma)
- NBN (nibrin)
- NHP2 (NHP2 ribonucleoprotein)
- NOP10 (NOP10 ribonucleoprotein)
- PALB2 (partner and localizer of BRCA2)
- PIGA (phosphatidylinositol glycan anchor biosynthesis class A)
- PRF1 (perforin 1)
- RPL5 (ribosomal protein L5)
- SBDS (SBDS ribosome maturation factor)
- SRP54 (signal recognition particle 54)
- SRP72 (signal recognition particle 72)
- TCIRG1 (T cell immune regulator 1, ATPase H+ transporting V0 subunit a3)
- TERC (telomerase RNA component)
- TERT (telomerase reverse transcriptase)
- TINF2 (TERF1 interacting nuclear factor 2)

Set: Aplastic Anemia
